organophosphate ester transport
Homo sapiens, Gene Ontology annotations

The directed movement of organophosphate esters into, out of or within a cell, or between cells, by means of some agent such as a transporter or pore. Organophosphate esters are small organic molecules containing phosphate ester bonds.

Identifier: GO:0015748
Parent terms: is a transport
Child terms with annotated genes: nucleotide transport (46); hexose phosphate transport (4); phosphoenolpyruvate transport (1); nucleotide-sugar transmembrane transport (14); coenzyme A transport (3); phospholipid transport (112); fatty-acyl-CoA transport (3); thiamine pyrophosphate transmembrane transport (2)
Aspect: biological process
Evidence codes: IEA electronic annotation

Genes annotated directly: involved in, IEA (8):
P2RX7, SLC25A43, SLC35A1, SLC35A2, SLC35A3, SLC35A4, SLC35A5, SLC35E3

Further genes annotated to more specific terms (171):
ABCB4, ANO6, OSBPL11, XKR7, SLC25A36, SLC25A4, ATP8B3, LRRC8E, VPS13D, TMEM41B, SLC35B3, ABCC4, SCARB1, TIPE3, LRRC8A, SLC17A9, OSBPL9, SLC25A33, STARD7, VAPB, PLSCR1, SLC35H1, ATP10B, SLC66A2, PLEKHA8P1,
CALHM3, SLC37A4, CLPTM1L, NME4, SLC35G3, PITPNM2, SLC25A53, APOA5, SERINC5, SLC35B4, SLC35D1, XKR6, MTTP, ABCC11, PLA2G10, APOA1, SLC25A47, ATP8A2, ANO7, SLC35C1, ABCA12, TRPC5, SERINC3, SLC25A24, ATG9A,
SLC17A3, SYT1, NPC2, VAPA, PLSCR4, MFSD2A, ABCC6, TRIAP1, SLC35B1, GLTP, OSBP, PCTP, ATP11B, CALHM1, ATG9B, ATP11A, PLEKHA8, SLC37A1, PLTP, SLC35B2, LRRC8B, SLC44A4, SLC25A52, PITPNC1, PRELID2,
PLSCR3, SLC35D4, SHOC2, SLC25A35, VMP1, SLC25A25, CR1, OSBPL8, VDAC2, PRELID1, SLC37A2, PITPNA, ATP8B1, SPNS1, PRELID3B, PITPNM3, SLC35D2, ATP9B, SLC35D3, SLC25A17, PRELID3A, SCP2, VAT1, APOC1, CD47,
PANX1, SLC19A1, CPTP, ABCA3, APOC3, ANO9, APOA2, ATP8B4, SLC46A2, SLC25A5, SLC25A42, ESYT1, SLC25A41, SLC33A1, ABCD1, GLTPD2, EPG5, ATP10D, ANO5, CDC50A, XKR4, ATP9A, XKR9, ADCY10, ANKH,
PLSCR2, OSBPL5, APOE, SLC25A16, TMEM63B, ABCA7, SERINC2, APOC2, ATP8A1, OSBPL2, ABCC1, CETP, ABCG1, ABCA1, CERT1, OSBPL6, LDLR, SLC25A31, SLC25A19, VPS13C, PITPNB, PLSCR5, SLC25A32, CALHM6, ATP10A,
ABCB1, CALHM2, SLC25A23, SCARB2, APOA4, ATP8B2, ANO4, ATP11C, XKR8, STXBP1, SLC25A51, LRRC8C, BLTP1, CDC50B, ABCC5, OSBPL10, PITPNM1, ANO3, VPS13A, SLC25A6, ABCA4
